Organism: Homo sapiens
Source: ChEA3, ARCHS4 co-expression library
Content: the 300 genes whose expression follows the factor's most closely across public RNA-seq samples

Co-expressed genes (300):
ZNF736P7Y, LRRC42, NR6A1, KPNA1, CSE1L, PAICS, VN1R92P, RAN, L1TD1, KIAA0586, TERF1, MSH2, ENAH, POLR3G, TRIM60P8Y, LRRC40, HSP90AB1, CRIPTO, PPIL1, LDHB, SINHCAF, BNIP3P9, HSPD1, G3BP1, NPM1,
XRCC5, CCT5, CCT8, USP44, ZNF211, HELLS, NAE1, TCP1, HNRNPF, DNA2, CCT4, CCT6A, CXADR, TCEAL8, SSB, SRSF3, NIP7, NOLC1, QSER1, CCT3, LARS1, DCAF13, ILF2, PEX13, APEX1,
ZFP42, H2AZ1, HSPA8, CNOT1, IARS1, WDHD1, SNRPN, CBR4, NUDT21, HNRNPC, GGCT, MAD2L1, DTL, NANOG, EEF1E1, CST9LP1, MORF4L1, CDC123, VN1R87P, PSAT1, LYPLA1, UNG, SLC16A1, PRTG, SET,
CCT2, PPAT, MSH6, BEND3, SRP9, DCUN1D5, TFAM, CNMD, MRPS9, LSM12, SUMO2, CACYBP, CCT7, IDH1, CDC6, BUB1B, CDCA5, ZWILCH, PRMT5, PSMB5, BMS1, AK4, CTPS1, CDC7, PIGFP2,
MCM3, PSMA2, UBE2T, SSBP1, DSCC1, BMI1, MGME1, UBE2N, ELOVL6, MIS18A, VSIG10, NOC3L, EIF4E, ATIC, TSR1, GMNN, SKA3, SUPT16H, TARS1, ABCE1, PRDX3, RFC3, EPRS1, PRIM1, DSN1,
TTK, NUP35, RARS1, CYCSP10, PHC1, GINS2, BNIP3P17, SEPHS1, CCNB1, EXO1, VRK1, DEFB121, ZNF649, UBE2R2, ZNF93, CHEK1, FDFT1, FARSB, COX6B1P6, COQ3, DDX21, BUB1, BRCA2, MRPL3, POP1,
AASS, HMGB3, MCM10, RAD51AP1, GLMN, TUBB, SAE1, EIF3M, VMA21, SUMO1, RPF2, GART, G2E3, NDC1, NASP, OLA1, JPT2, TSN, NLGN4X, PTGES3, CRIPTO3, MRPL40P1, RSL1D1, FKBP3, INTS13,
ZIC2, RUVBL1, KNOP1, NAA15, KPNA2, BTF3L4, DDIAS, FZD7, EIF1AX, HDAC2, GINS1, WDR4, PRPF40A, RPLP0, SALL4, SF3A3, ORC3, ALG8, NUP107, PA2G4, SLC7A3, NUDCD1, PAFAH1B3, ESRP1, HMGB1,
USP1, HMGXB4, BCCIP, SRSF10, UTP14C, UBE2V2, TMEM97, PRMT5P1, XPO1, XPO5, MAK16, GNAI2, PUM3, IMPDH2, KIF23, CYCS, CCDC138, LAPTM5, DARS2, ZWINT, LGALS9, AHCY, DAZL, BCAS2, FANCL,
MRPL15, MTHFD1, GPATCH4, RRP15, EIF2S1, ANKRD18CP, MRPS30, RFC4, TIMCC, EIF3E, PFDN4, CNOT6LP1, ERCC6L, MTHFD2, CENPU, TMEM167A, MRPL50, CALM2, GLO1, MAN2B1, ADD2, MYO9B, ZBTB39, ZNF281, NUP155,
HAUS1, ATAD5, TIMM23, MRPL42, CSRP2, RAMAC, SKIL, WIPF1, ADH5, ACTL6A, KIF2C, VRTN, NME1, MATR3, JADE1, GTPBP4, EXOSC7, NANOGP8, ALG6, WDR3, PSEN1, PAFAH1B2, STAT6, GTF3C4, HMMR,
WDR75, TXNDC17, CEBPZ, HLTF, DPY30, HCLS1, POLE2, CPSF3, BCAT1, TRMT10C, SNRPE, PARVG, SIRPA, ZNF146, DPPA4, COA4, HSPA9, NUP160, MNAT1, ARHGAP11A, PCNA, MASTL, NUDT15, SMC3, CDCA7L

Transcription factor: ZNF239 (zinc finger protein 239)
